# heme biosynthetic process

Organism: Candida parapsilosis CDC317
Source: Gene Ontology annotations
Aspect: biological process
Evidence codes: IEA electronic annotation

The chemical reactions and pathways resulting in the formation of heme, any compound of iron complexed in a porphyrin (tetrapyrrole) ring, from less complex precursors.

Genes annotated directly (1):
- CPAR2_101570 (protoheme IX farnesyltransferase): acts upstream of or within, IEA

Identifier: GO:0006783
Synonyms: haem biosynthesis; haem biosynthetic process; heme anabolism; heme biosynthesis; heme formation; heme synthesis
Parent terms: is a porphyrin-containing compound biosynthetic process; is a heme metabolic process; is a pigment biosynthetic process
